Organism: Homo sapiens
Source: Enrichr library PFOCR Pathways 2023
Set type: genes read from a pathway figure of a published paper
Resource: https://pfocr.wikipathways.org/

Genes (10):
- CD40 (CD40 molecule)
- EGR1 (early growth response 1)
- IL15 (interleukin 15)
- IL2 (interleukin 2)
- IRF4 (interferon regulatory factor 4)
- SOCS1 (suppressor of cytokine signaling 1)
- SOCS2 (suppressor of cytokine signaling 2)
- STAT1 (signal transducer and activator of transcription 1)
- STAT3 (signal transducer and activator of transcription 3)
- STAT6 (signal transducer and activator of transcription 6)

Set: PMC6497798 F3
Study: PMC6497798
